GO term: neuropeptide receptor binding
Species: Rattus norvegicus
Database: Gene Ontology annotations
Description: Binding to a neuropeptide receptor.
Identifier: GO:0071855
Parent terms: is a G protein-coupled receptor binding
Child terms with annotated genes: apelin receptor binding (2); bombesin receptor binding (4); cholecystokinin receptor binding (1); galanin receptor binding (2); growth hormone-releasing hormone receptor binding (1); kisspeptin receptor binding (1); melanin-concentrating hormone receptor binding (1); melanocortin receptor binding (5); neurokinin receptor binding (3); neuropeptide Y receptor binding (3); orexigenic neuropeptide QRFP receptor binding (1); pituitary adenylate cyclase-activating polypeptide receptor binding (1); prolactin-releasing peptide receptor binding (1); somatostatin receptor binding (1); vasoactive intestinal polypeptide receptor binding (2); orexin receptor binding (1); neuromedin U receptor binding (1); corticotropin-releasing hormone receptor binding (7)
Aspect: molecular function
Evidence codes: IBA biological aspect of ancestor; IEA electronic annotation; ISO sequence orthology

Genes annotated directly (2):
- Nppa (natriuretic peptide A): enables, IEA; ISO
- Nts (neurotensin): enables, IBA; ISO

Further genes annotated to more specific terms (37):
- Pomc (proopiomelanocortin)
- Mrap2 (melanocortin 2 receptor accessory protein 2)
- Spx (spexin hormone)
- Edn2 (endothelin 2)
- Ghrh (growth hormone releasing hormone)
- Ucn3 (urocortin 3)
- Tac4 (tachykinin precursor 4)
- Tac3 (tachykinin precursor 3)
- Vip (vasoactive intestinal peptide)
- Edn3 (endothelin 3)
- Asip (agouti signaling protein)
- Ppy (pancreatic polypeptide)
- Qrfp (pyroglutamylated RFamide peptide)
- Cckbr (cholecystokinin B receptor)
- Kiss1 (KiSS-1 metastasis-suppressor)
- Gal (galanin and GMAP prepropeptide)
- Pmch (pro-melanin-concentrating hormone)
- Crh (corticotropin releasing hormone)
- Hcrt (hypocretin neuropeptide precursor)
- Pyy (peptide YY)
- Ucn2 (urocortin 2)
- Tac1 (tachykinin, precursor 1)
- Npy (neuropeptide Y)
- Nmu (neuromedin U)
- Col7a1 (collagen type VII alpha 1 chain)
- Prlh (prolactin releasing hormone)
- Nmb (neuromedin B)
- Apela (apelin receptor early endogenous ligand)
- Apln (apelin)
- Gnao1 (G protein subunit alpha o1)
- Adcyap1 (adenylate cyclase activating polypeptide 1)
- Ucn (urocortin)
- Shank1 (SH3 and multiple ankyrin repeat domains 1)
- Agrp (agouti related neuropeptide)
- Edn1 (endothelin 1)
- Mrap (melanocortin 2 receptor accessory protein)
- Gnas (GNAS complex locus)
